hypomyelinating leukodystrophy 7
Rattus norvegicus, Alliance of Genome Resources disease annotations

A hypomyelinating leukodystrophy characterized by autosomal recessive inheritance of hildhood onset of progressive motor decline manifest as spasticity, ataxia, tremor, and cerebellar signs, as well as mild cognitive regression that has material basis in homozygous or compound heterozygous mutation in the POLR3A gene on chromosome 10q22.

Identifier: DOID:0060794
Synonyms: 4H leukodystrophy 1; 4H syndrome; ADDH; ataxia, delayed dentition, and hypomyelination; ataxia-delayed dentition-hypomyelination syndrome; odontoleukodystrophy; dentoleukoencephalopathy
Parent terms: is a autosomal recessive disease; is a hypomyelinating leukodystrophy; is a anodontia; is a hypogonadism; is a Ataxia
Evidence codes: IEA electronic annotation

Associated genes (1):
- Polr3a (RNA polymerase III subunit A): implicated via orthology, IEA based on POLR3A (Hsa), Polr3a (Mmu), RPO31 (Sce)
